H3K36me3 endothelial cell of umbilical vein hg19
Homo sapiens, Enrichr library ENCODE Histone Modifications 2015

Set type: genes marked by a histone modification in a cell type, from ChIP-seq
Resource: http://genome.ucsc.edu/ENCODE/downloads.html

Genes (2927):
A4GNT AANAT AARS2 ABCA7 ABCB10 ABCC10 ABHD11 ABHD16B ABHD17B ABHD17C ABT1 ACAA1 ACACA ACAD10 ACAD11 ACAD8 ACAD9 ACADM ACADS ACADSB ACADVL ACAP2 ACAP3 ACAT1 ACAT2
ACBD3 ACBD5 ACBD6 ACCS ACD ACKR4 ACKR5 ACLY ACO1 ACO2 ACOT13 ACOX3 ACP1 ACP2 ACRBP ACTB ACTG1 ACTR1A ADAM1A ADAMTS13 ADAMTS6 ADAMTS9 ADCY3 ADCY4 ADD1
ADH5 ADHFE1 ADI1 ADIG ADM ADM5 ADNP ADPRHL1 ADSL ADSS2 AEBP1 AEBP2 AFG3L2 AGER AGPAT1 AGPAT4-IT1 AHRR AHSA1 AIFM1 AIFM2 AIP AKR1A1 AKR1B1 AKR7A2P1 ALAS1
ALG1 ALG12 ALG5 ALOX12 ALOX5AP AMDHD2 AMELY AMH AMIGO3 AMMECR1L AMOTL1 AMOTL2 AMT AMY2B ANAPC15 ANAPC2 ANAPC4 ANAPC5 ANAPC7 ANGPTL2 ANGPTL3 ANGPTL7 ANKMY1 ANKMY2 ANKRD13D
ANKRD2 ANKRD23 ANKRD26P1 ANKRD30BL ANKRD36BP1 ANKRD54 ANO2 ANP32A ANP32A-IT1 ANP32B ANTXR2 AOC2 AP2A1 AP2A2 AP2M1 AP3M2 AP3S1 AP3S2 AP4M1 AP5B1 AP5S1 APBA3 APMAP APRT ARF1
ARF3 ARF5 ARFGAP1 ARFRP1 ARHGAP35 ARHGDIA ARHGDIB ARHGDIG ARHGEF1 ARHGEF10 ARHGEF11 ARHGEF17 ARHGEF2 ARHGEF25 ARID4B ARL10 ARL16 ARL6 ARL6IP4 ARL8A ARMCX2 ARMCX3 ARMCX4 ARMCX5 ARMS2
ARPC5L ARRDC1-AS1 ARSG ASB16-AS1 ASH2L ASMTL-AS1 ASNSD1 ATF2 ATF4 ATF5 ATF6 ATF7 ATF7IP ATG3 ATG4A ATG4B ATG4D ATG5 ATG7 ATG9A ATIC ATL1 ATL2 ATL3 ATN1
ATP5F1C ATP5MC2 ATP5MC3 ATP5MF ATP5MF-PTCD1 ATP5PB ATP6V0B ATP6V0E2 ATP6V1G1 ATPSCKMT ATRIP ATRX ATXN1 ATXN3 ATXN7 ATXN7L3 ATXN7L3B AUP1 AURKAIP1 AURKAP1 AVPI1 B3GALT4 B4GALT2 B9D1 BABAM1
BACC1 BACE1-AS BACH1 BANF1 BAP1 BAX BAZ1A BAZ1B BAZ2A BAZ2B BBIP1 BBLN BBOF1 BCAP29 BCKDK BCL10 BCL2L2 BCL2L2-PABPN1 BCL6B BCL9L BCR BET1 BET1L BEX3 BEX4
BFAR BICDL3P BIN3-IT1 BKGD BMP4 BMP6 BMS1P4 BNIP3L BOLA3 BOLA3-DT BRD1 BRI3 BRICD5 BRMS1 BRWD1 BRWD3 BSCL2 BTAF1 BTBD1 BTBD19 BTBD6 BTBD7 BTF3 BTF3L4 BTG1
BTN2A1 C10orf88 C11orf42 C11orf68 C17orf100 C17orf58 C18orf32 C19orf53 C1orf122 C1orf226 C1orf35 C1orf56 C20orf204 C5orf24 C8orf33 C8orf76 C9orf43 CA5BP1 CAAP1 CABLES1 CABLES2 CALR CAMK2D CAMK2G CANX
CAPNS2 CAPZA2 CAPZB CATSPERQ CATSPERT CAV1 CAVIN2 CAVIN3 CBX2 CBX5 CCAR1 CCAR2 CCDC106 CCDC137 CCDC154 CCDC17 CCDC50 CCDC51 CCDC61 CCDC71L CCDC80 CCL16 CCL2 CCN1 CCN2
CCNB1 CCNF CCNL2 CCNP CCT5 CCT6A CD24 CD27 CD274 CD2BP2 CD68 CDC20 CDC26 CDCA4 CDCA7L CDH24 CDK16 CDK2AP2 CDK3 CDK4 CDK9 CDKN1B CDYL2 CEMP1 CEND1
CENPA CENPB CENPN CENPS-CORT CEP104 CERK CES2 CFAP126 CFAP141 CFAP251 CFL1 CFL2 CFLAR-AS1 CHCHD1 CHEK1 CHEK2 CHFR CHML CHMP2A CHRNA10 CHTF18 CIRBP CIRBP-AS1 CITED2 CLBA1
CLDN15 CLEC14A CLHC1 CLPB CLPTM1L CLSTN3 CMC2 CMC4 CMTM1 CMYA5 CNIH2 CNOT12 CNOT2 CNOT6L CNP CNRIP1 CNTF CNTLN CNTRL COA4 COA5 COBLL1 COG3 COG8 COL10A1
COPB1 COPB2 COPS4 COPS6 COPS7B COQ8B CORO1B COX20 COX5B COX7A1 COX8A CPEB2 CPEB3 CPEB4 CPT1B CPTP CRELD1 CRELD2 CRIPT CROCCP2 CRTC2 CRYBB3 CRYZ CS CSAD
CSF2RB CSGALNACT1 CSKMT CSNK1A1 CSNK1D CSNK1G1 CST3 CSTB CSTF2T CTC1 CTNNAL1 CTSL CTTNBP2NL CTXN1 CUL4A CUL7 CUZD1 CXCL8 CYB561D1 CYB5D1 CYBA CYC1 CYCSP52 CYP26A1 CYP26C1
CYP27B1 CYREN CYRIA CYRIB CYTH2 DANCR DAPK3 DAZAP2 DBI DBNL DCTN2 DCTPP1 DDAH1 DDAH2 DDI2 DDIT4 DDOST DDRGK1 DDX23 DDX41 DDX46 DDX56 DECR2 DELE1 DENND4B
DENND4C DENND6A DEPDC1 DEPDC4 DEPDC5 DEPP1 DERA DESI1 DFFB DGCR11 DHCR7 DHFR DHH DHPS DHRS1 DHRS4 DHRS4-AS1 DHX35 DHX8 DHX9 DIAPH1 DIPK1B DISC2 DMAC2 DMAP1
DMPK DMWD DNAAF2 DNAJB1 DNAJB14 DNAJB2 DNAJB9 DNAJC14 DNAJC21 DNALI1 DNASE1 DNASE1L2 DND1 DNHD1 DNMBP-AS1 DNTTIP2 DOCK1 DOK3 DOLK DPH2 DPH3P1 DPP3 DPP7 DPRXP4 DQX1
DRAP1 DSCR9 DSE DSTNP2 DTX3 DTX3L DUS2 DUS3L DUSP1 DUSP23 DUSP6 DVL2 DXO DYNLRB1 DYNLT4 DYRK1B E2F4 E2F6 EARS2 EBLN2 ECI1 ECM1 ECSCR EDN1 EEF1A1
EEF1B2 EEF1D EEF1E1 EEF2 EFNA4 EGFL7 EGLN2 EHMT1 EIF1 EIF1AD EIF2B4 EIF3I EIF3K EIF3L EIF4A1 EIF4A2 EIF4EBP3 EIF4G2 ELAC2 ELMO3 ELMOD3 ELOB EMC9 EME1 EMG1
EML3 EMP1 EMP3 ENAH ENC1 ENDOG ENSA ENTPD3-AS1 ENTREP3 EPM2AIP1 ERAL1 ERCC1 ERCC3 ERCC6L2 ERCC6L2-AS1 ERGIC3 ERICH1 ERLEC1 ERRFI1 ESPL1 ESYT1 ETAA1 EXOC6 EXOC7 EXOSC2
EXOSC4 EXOSC6 EXOSC8 EXOSC9 EXT1 F2R FADD FAF2 FAHD1 FAM111B FAM120A FAM120B FAM124A FAM124B FAM131A FAM174C FAM177B FAM193A FAM194C FAM219B FAM32A FAM43A FAM50A FAM89B FAN1
FANCD2 FARP2 FASTKD2 FASTKD3 FASTKD5 FAT4 FAU FBLL1 FBRS FBXL19 FBXL6 FBXL9P FBXO10 FBXO22-AS1 FBXO45 FCER1G FCHSD1 FCHSD2 FDPS FECH FEM1C FERMT3 FES FGD5 FGF16
FGFRL1 FICD FIZ1 FKBP11 FKBP15 FKBP1AP1 FLACC1 FLJ21408 FLJ23867 FLJ42393 FLJ44635 FLJ45513 FN1 FNDC3B FNDC4 FOS FOSL1 FOXN3-AS2 FOXO1 FOXO3B FOXRED1 FPGT-TNNI3K FSBP FSCN3 FSD2
FTCD FTH1 FTH1P3 FTL FTO FTSJ3 FTX FUBP1 FUBP3 FUS FUZ FXN FYN FZD2 FZD8 GABARAP GABPB1 GABPB1-IT1 GABRR2 GADD45A GADD45B GAK GALE GALK1 GALNS
GALNT1 GALNT4 GALR2 GAN GANAB GAPDH GARIN5A GAS5 GAS8-AS1 GASK1B GATC GBA1 GBGT1 GBX2 GCAT GCHFR GCNA GDI1 GDPD3 GET3 GET4 GFER GFM1 GFM2 GFPT1
GFUS GGA3 GGH GGNBP2 GGPS1 GHRLOS GIGYF1 GIMAP6 GINS1 GJA4 GJC2 GK5 GLA GLIS2 GLUD1 GLYR1 GMPPB GNB3 GNG10 GNG11 GNG12 GNG3 GNGT2 GNL3 GNMT
GNPTG GOLGA5 GP1BB GPAA1 GPALPP1 GPC2 GPHA2 GPKOW GPN2 GPR137 GPR146 GPR18 GPR180 GPR21 GPRC5D GPS2 GPX1 GPX2 GRAMD1A GRAMD1C GRAMD2A GRK4 GSDMB GSK3A GSTK1
GSTO2 GSTP1 GTF2F1 GTPBP6 GUSBP5 GYG1 GYS1 GZF1 GZMM H2AX H2AZ1 H3-3B H3C6 HAL HAT1 HCFC1R1 HDAC2 HDAC3 HDAC6 HDAC7 HDAC8 HDHD3 HDX HECTD3 HES1
HGD HGS HHEX HHIPL2 HIF1A-AS2 HIGD1A HIGD1B HIGD2A HILPDA HINFP HINT1 HINT2 HINT3 HIRA HK3 HLA-E HMCES HMG20A HMGCS1 HMGN2P46 HNRNPA1 HNRNPA1P10 HNRNPU HNRNPUL2-BSCL2 HOXA10
HOXA10-HOXA9 HOXA2 HOXA3 HOXA4 HOXA5 HOXA6 HOXA9 HOXB3 HOXB5 HOXB6 HOXD4 HP1BP3 HPS1 HPS6 HRAS HSCB HSD11B2 HSD3B7 HSF2BP HSH2D HSP90AB4P HSPA8 HSPB1 HSPE1-MOB4 HSPG2
HTRA2 HUS1B HYAL2 HYOU1 HYPK ICAM4 ICE1 ID1 ID3 IER3 IER3IP1 IFFO1 IFFO2 IKBKG IL10RB IL11RA IL18R1 IL1R1 IL4I1 IL6ST ILF2 IMP4 IMPDH2 INAFM1 INE1
INKA1 INO80B INO80B-WBP1 INPP5E INPPL1 INTS11 IP6K1 IPMK IPO4 IPO5 IPO7 IPO8 IPO9 IPPK IQCK IRF2BP1 IRF2BP2 IRF9 ISYNA1 ITFG2 ITGA10 ITGB1BP1 ITGB1BP2 ITPRIP ITPRIPL2
IZUMO1 JDP2 JMJD4 JMJD8 JPT1 JRK JTB JUN KANK2 KANSL2 KAT14 KAT5 KAT8 KATNB1 KBTBD4 KCNJ14 KCNK7 KCNRG KCNV2 KDM6B KIAA0930 KIAA1191 KIAA1671 KIF22 KIF3C
KIF7 KIF9 KIN KLF2 KLHDC4 KLHDC8B KLHDC9 KLHL42 KLHL9 KLRA1P KMT2D KNOP1 KRABD2 KRT10-AS1 KRT18 KRT8 KRTCAP3 KYAT1 KYAT3 LAG3 LAMTOR5 LARP4 LARP6 LARP7 LARS2
LAS1L LASP1 LAT LCAT LCMT2 LCOR LDHAL6B LEAP2 LENG1 LENG9 LETMD1 LHB LHFPL2 LIAS LIME1 LINC00273 LINC00294 LINC00515 LINC00852 LINC02878 LINC02915 LINC03124 LITATS1 LMF2 LNP1
LNX2 LOC100126784 LOC100128023 LOC100128071 LOC100128361 LOC100128398 LOC100129046 LOC100129148 LOC100129480 LOC100129518 LOC100129550 LOC100129726 LOC100129917 LOC100130197 LOC100130348 LOC100130357 LOC100130522 LOC100130557 LOC100130581 LOC100130705 LOC100130880 LOC100130894 LOC100131094 LOC100132273 LOC100133311
LOC100133315 LOC100133957 LOC100190939 LOC100192204 LOC100216546 LOC100271702 LOC100272217 LOC100287042 LOC100288123 LOC100288432 LOC100288637 LOC100288842 LOC100288911 LOC100289019 LOC100289511 LOC100302401 LOC100379224 LOC100499177 LOC100505624 LOC100505666 LOC100505815 LOC100505894 LOC100506046 LOC100506134 LOC100506190
LOC100506314 LOC100506321 LOC100506469 LOC100506472 LOC100506548 LOC100506668 LOC100506713 LOC100506835 LOC100506866 LOC100506994 LOC100507034 LOC100507086 LOC100507117 LOC100507246 LOC100507254 LOC100507300 LOC100507331 LOC100507346 LOC100507391 LOC100507392 LOC100527964 LOC100630918 LOC100653515 LOC127841 LOC144438
LOC148413 LOC152217 LOC155060 LOC221442 LOC255130 LOC255512 LOC256880 LOC283335 LOC283624 LOC283663 LOC284009 LOC284801 LOC285033 LOC285456 LOC285954 LOC286437 LOC388796 LOC390940 LOC400236 LOC401320 LOC401431 LOC401588 LOC404266 LOC439990 LOC441204
LOC641367 LOC641467 LOC642852 LOC644961 LOC646324 LOC646471 LOC646862 LOC647323 LOC650623 LOC728723 LOC728743 LOC728758 LOC729603 LOC729799 LOC730091 LOC90784 LOC93622 LONRF3 LPCAT2 LPIN2 LRATD2 LRP10 LRP2BP LRP5L LRRC14
LRRC37B LRRC4 LRRC73 LRRK1 LRRN4CL LSM14A LSM14B LSMEM1 LTBR LUC7L LYPLA1 LYPLA2 LYSET LYSMD1 LYSMD3 LYSMD4 LZTR1 MAB21L2 MAF1 MAGEB10 MALL MALSU1 MAMDC4 MAML1 MAML2
MAMSTR MAN2A2 MAN2B1 MAN2C1 MANF MAP4 MAP4K2 MAPDA MAPK3 MAPRE1 MARCKSL1 MARS1 MAU2 MBD1 MBD6 MBLAC1 MBTPS1 MBTPS2 MCAT MCCD1 MCEE MCM2 MCM7 MCMBP MCTS2
MDC1 MDFI MDH1 MDH1B MDH2 MDM2 MDM4 MDP1 MEA1 MEAF6 MED31 METTL26 METTL3 MFAP1 MFAP2 MFAP3 MFAP4 MGAT5 MGC16142 MGRN1 MIDEAS MIEN1 MIER1 MIER2 MIER3
MIF MIF-AS1 MIF4GD MIR101-1 MIR101-2 MIR103A1 MIR103A2 MIR103B1 MIR103B2 MIR106B MIR107 MIR10B MIR1182 MIR1204 MIR1205 MIR1224 MIR1226 MIR1227 MIR1229 MIR1231 MIR1234 MIR1236 MIR1237 MIR1238 MIR1248
MIR1249 MIR125A MIR126 MIR1266 MIR127 MIR1282 MIR1291 MIR1292 MIR1304 MIR1306 MIR130A MIR130B MIR1322 MIR134 MIR1343 MIR135A1 MIR136 MIR140 MIR141 MIR144 MIR1469 MIR146A MIR150 MIR1539 MIR154
MIR17 MIR181A1 MIR181A2 MIR181B1 MIR181B2 MIR185 MIR186 MIR18A MIR1909 MIR1910 MIR1914 MIR195 MIR197 MIR198 MIR19A MIR19B1 MIR200C MIR20A MIR21 MIR2116 MIR214 MIR215 MIR219A2 MIR219B MIR22
MIR221 MIR222 MIR23A MIR23AHG MIR23B MIR24-1 MIR24-2 MIR2467 MIR25 MIR26A1 MIR26A2 MIR26B MIR27A MIR27B MIR2861 MIR2909 MIR29B2 MIR29C MIR301A MIR301B MIR302A MIR302B MIR302C MIR302D MIR3064
MIR3074 MIR30C1 MIR30C2 MIR30D MIR30E MIR31 MIR3115 MIR3117 MIR3120 MIR3122 MIR3124 MIR3125 MIR3126 MIR3128 MIR3130-1 MIR3130-2 MIR3136 MIR3138 MIR3142 MIR3145 MIR3146 MIR3152 MIR3153 MIR3157 MIR3162
MIR3165 MIR3170 MIR3173 MIR3175 MIR3176 MIR3177 MIR3178 MIR3183 MIR3184 MIR3187 MIR3189 MIR3190 MIR3191 MIR3192 MIR3193 MIR3194 MIR3197 MIR31HG MIR32 MIR320A MIR320E MIR324 MIR326 MIR328 MIR331
MIR33A MIR33B MIR34A MIR3605 MIR3614 MIR3618 MIR3619 MIR3620 MIR3648-1 MIR3653 MIR3654 MIR3658 MIR367 MIR3671 MIR3685 MIR3687 MIR374A MIR374B MIR374C MIR377 MIR381 MIR382 MIR3909 MIR3916 MIR3918
MIR3926-1 MIR3926-2 MIR3940 MIR3944 MIR3960 MIR421 MIR424 MIR4253 MIR4256 MIR4260 MIR4262 MIR4263 MIR4271 MIR4273 MIR4284 MIR4292 MIR4295 MIR4296 MIR4304 MIR4305 MIR431 MIR4315-1 MIR4315-2 MIR432 MIR4321
MIR4324 MIR4326 MIR433 MIR4420 MIR4426 MIR4442 MIR4449 MIR4453 MIR4453HG MIR4458 MIR4467 MIR4482 MIR4489 MIR4492 MIR4505 MIR4513 MIR4514 MIR4517 MIR451A MIR451B MIR452 MIR4530 MIR4531 MIR4632 MIR4639
MIR4641 MIR4644 MIR4647 MIR4648 MIR4649 MIR4653 MIR4656 MIR4657 MIR4658 MIR4667 MIR4668 MIR4672 MIR4673 MIR4676 MIR4680 MIR4683 MIR4685 MIR4688 MIR4689 MIR4690 MIR4691 MIR4694 MIR4695 MIR4700 MIR4701
MIR4706 MIR4709 MIR4712 MIR4721 MIR4722 MIR4723 MIR4725 MIR4726 MIR4728 MIR4730 MIR4731 MIR4732 MIR4737 MIR4742 MIR4743 MIR4745 MIR4746 MIR4747 MIR4748 MIR4749 MIR4751 MIR4754 MIR4761 MIR4762 MIR4763
MIR4765 MIR4769 MIR4782 MIR4797 MIR4800 MIR487A MIR487B MIR496 MIR497 MIR503 MIR503HG MIR5047 MIR539 MIR545 MIR548AA1 MIR548K MIR553 MIR555 MIR589 MIR590 MIR593 MIR597 MIR600 MIR602 MIR612
MIR628 MIR631 MIR634 MIR635 MIR636 MIR637 MIR643 MIR645 MIR647 MIR658 MIR663A MIR663B MIR664A MIR671 MIR7-1 MIR744 MIR769 MIR877 MIR889 MIR922 MIR92A1 MIR93 MIR937 MIR939 MIR941-1
MIR941-2 MIR941-3 MIR941-4 MIR943 MIR99B MIRLET7A1 MIRLET7A3 MIRLET7B MIRLET7BHG MIRLET7C MIRLET7D MIRLET7E MIRLET7F1 MIRLET7G MIRLET7I MIS18BP1 MITD1 MKI67 MLF2 MLH3 MLLT10P1 MLST8 MLX MMP14 MMS19
MOAP1 MON1B MPHOSPH10 MPHOSPH9 MPI MPRIP MPST MRE11 MRFAP1 MRGBP MRI1 MRPL11 MRPL12 MRPL15 MRPL17 MRPL20 MRPL27 MRPL28 MRPL39 MRPL46 MRPL49 MRPL51 MRPL53 MRPL55 MRPL9
MRPS11 MRPS12 MRPS15 MRPS16 MRPS17 MRPS21 MRPS24 MRPS26 MRPS7 MRS2P2 MSANTD3-TMEFF1 MSH3 MSH4 MSL3B MSRB2 MT2A MTA2 MTCL1 MTCL2 MTERF1 MTFR1L MTG1 MTRNR2L2 MTSS1 MUTYH
MVP MXRA7 MYBBP1A MYG1 MYL12B MYNN MYO15A MYO1G MYZAP MZT2B N4BP2L2-IT2 NAA38 NAGLU NAGPA NAPRT NAT10 NAT14 NAXE NBPF10 NBPF15 NCAPD2 NCBP2 NCK2 NCKIPSD NDOR1
NDST2 NDUFA6 NDUFA7 NDUFAF5 NDUFB10 NDUFC1 NDUFS1 NDUFS3 NDUFS6 NECTIN2 NECTIN4 NEK1 NEK2 NEK3 NEK4 NEK5 NEK6 NEK7 NEK8 NEK9 NELFB NEMF NET1 NEU1 NEU3
NEURL2 NEXN NFKBIA NFU1 NFX1 NFYA NFYB NFYC NGDN NGLY1 NHLH1 NHP2 NIBAN2 NIFK NIP7 NIT1 NKAPD1 NKIRAS1 NLGN2 NLK NLRC5 NLRP1 NMB NME4 NNAT
NOL6 NOLC1 NOP10 NOP14 NOP53 NOP9 NOTCH1 NOXA1 NOXRED1 NPFF NPHP3-ACAD11 NPLOC4 NPPA NPPA-AS1 NQO1 NR1D1 NR1D2 NR1H2 NR1H3 NR2C1 NR2C2 NR2C2AP NRBF2 NRCAM NRN1L
NSMF NTMT1 NTPCR NUAK1 NUBP1 NUBP2 NUBPL NUDCD1 NUDCD2 NUDCD3 NUDT13 NUDT14 NUDT15 NUDT16 NUDT17 NUDT18 NUFIP1 NUP188 NUP62 NUTF2 NXF1 OAZ3 OCIAD1 OCIAD2 OCLM
ODAD3 OFD1 OGDH OGG1 OIP5-AS1 OPA1 OPA3 OPN1SW ORAI2 ORAI3 ORC3 ORC6 OS9 OSBPL7 OSGEP OSTC OVCA2 OXLD1 OXSM P2RY11 P4HB PAAF1 PABIR2 PABPN1 PACS1
PAN3 PARD6A PARK7 PARP1 PARP2 PARP3 PARP4 PARP6 PARP9 PARVA PARVB PARVG PASK PAWR PAX4 PAXX PBLD PBRM1 PCBP1 PCBP1-AS1 PCCA PCGF1 PCK2 PCP2 PDCD5
PDF PDIA3P1 PDPK1 PDRG1 PDS5A PECAM1 PEX16 PEX26 PFAS PFDN2 PGAM1 PGBD3 PGF PGM3 PGP PGS1 PHB2 PHETA2 PHF1 PHF23 PHPT1 PHRF1 PHYHD1 PIAS3 PIAS4
PIBF1 PIEZO1 PIGF PIGS PIK3C2A PIK3C2B PIM2 PIM3 PIP4K2B PIP5K1A PIP5KL1 PIR-FIGF PITPNM1 PITPNM2 PLAU PLD2 PLEKHA1 PLEKHA3 PLEKHA6 PLEKHA8 PLEKHB2 PLEKHG4 PLEKHJ1 PLIN2 PLK2
PLOD3 PLP2 PLPBP PLPP5 PLXNA1 PMF1 PMF1-BGLAP PMM2 PMS2CL PNMA1 PODNL1 POFUT2 POFUT4 POGK POLD4 POLDIP2 POLE3 POLG POLR1H POLR2E POLR2G POLR2H POLR2I POLR2L POLR3K
POMK POP1 POP5 POP7 POT1 POU5F1P4 PPA1 PPA2 PPAN PPAN-P2RY11 PPAT PPCS PPFIA1 PPIA PPIB PPID PPIE PPIEL PPIF PPIH PPM1F PPM1G PPM1M PPOX PPP1CA
PPP1R15A PPP1R15B PPP1R16A PPP1R16B PPP2R3C PPP4C PPT1 PPWD1 PRAG1 PRDX2 PRDX3 PRDX5 PRKCSH PRKD3 PRMT2 PRMT3 PRMT5 PRMT6 PRMT7 PRORP PROSER2 PRPF4 PRR22 PRR4 PRRC1
PRRC2B PRRT2 PRSS53 PRXL2A PSMB4 PSMB5 PSMB6 PSMB8 PSMC3 PSMC3IP PSMC4 PSMC5 PSMD2 PSMD3 PSMD8 PSME3 PSORS1C2 PTBP1 PTDSS2 PTGER4 PTOV1 PTPRA PTPRCAP PTPRE PTPRF
PTPRK PUF60 PURB PVRIG PWARSN PXDNL PYCR1 PYGM PYGO2 QARS QPCTL QRFP QRICH2 QSER1 QTGAL RAB1B RAB3D RAB3GAP1 RAB3GAP2 RABEP2 RABEPK RABGGTA RABGGTB RACK1 RAD23A
RAD54L2 RAD9A RAI14 RALBP1 RAN RAPGEF2 RAPSN RARS2 RBAK-RBAKDN RBM15B RBM23 RBM25 RBM3 RBM4 RBM5-AS1 RBM8A RBMY2FP RC3H1 RCCD1 RCE1 RDH10 RDH5 RECQL4 RECQL5 RELA
REP15 REPIN1 RER1 RESF1 RETREG2 RETSAT RFLNB RFPL3 RFX5 RHBDD2 RHOB RHOT2 RIBC1 RIC8A RILP RIN1 RING1 RINL RIPK1 RLIM RMDN3 RNASE1 RNASEH1 RNASEH1-DT RNASEK
RNASEK-C17orf49 RNF113A RNF113B RNF167 RNF181 RNF26 RNF31 RNF5P1 RNH1 RNU4ATAC RNU6ATAC RO60 ROCK1P1 RPL10 RPL10A RPL11 RPL12 RPL13 RPL13P5 RPL14 RPL15 RPL17 RPL17-C18orf32 RPL18 RPL18A
RPL19 RPL19P12 RPL21 RPL22 RPL23 RPL23AP32 RPL23AP64 RPL24 RPL26 RPL27 RPL28 RPL29 RPL30 RPL31 RPL32 RPL32P3 RPL34 RPL35 RPL36 RPL36A RPL36A-HNRNPH2 RPL37 RPL37A RPL38 RPL39
RPL4 RPL41 RPL5 RPL7 RPL7A RPL7L1 RPL8 RPL9 RPLP0 RPLP1 RPLP2 RPP25L RPS10 RPS10-NUDT3 RPS11 RPS12 RPS13 RPS14 RPS15 RPS15A RPS15AP10 RPS19BP1 RPS2 RPS20 RPS21
RPS26 RPS27 RPS27A RPS28 RPS3 RPS3A RPS5 RPS6KA4 RPS6KB2 RPS8 RPS9 RPSA RPSAP52 RPUSD1 RRP1 RRP36 RRP7A RRP7BP RSAD1 RSKR RSRC2 RSRP1 RTEL1-TNFRSF6B RTL1 RTL5
RTL6 RTL8A RUSC1 RUSC2 S100A6 S100G S100PBP SAAL1 SAC3D1 SACK1E SAMD1 SAP25 SAP30BP SARNP SARS2 SART1 SART3 SASH1 SASS6 SAXO6 SC5D SCAMP1 SCAMP3 SCARNA1 SCARNA11
SCARNA12 SCARNA15 SCARNA16 SCARNA20 SCARNA21 SCARNA22 SCARNA27 SCARNA4 SCARNA5 SCARNA6 SCARNA7 SCARNA8 SCARNA9L SCD SCN1B SCN5A SCNN1D SCPEP1 SCRIB SCYL1 SDF2L1 SDF4 SDHAF2 SDHD SEBOX
SEC61B SEC61G SELENOH SELENOS SELPLG SEMA4D SEPHS2 SERINC4 SERPINE1 SERPINH1 SETDB1 SF3A2 SFXN1 SFXN2 SFXN4 SFXN5 SGPL1 SGTA SH2B1 SH2B3 SH2D5 SH3BGRL3 SH3GL1P1 SH3GL1P2 SHANK3
SHARPIN SHE SHKBP1 SHLD2 SHPRH SIDT2 SIGMAR1 SIKE1 SIRAL1 SIRAL2 SIRT5 SIRT6 SIRT7 SLA2 SLBP SLC13A3 SLC16A1 SLC16A3 SLC16A4 SLC25A11 SLC25A12 SLC25A14 SLC25A15 SLC25A17 SLC25A22
SLC25A24 SLC25A25 SLC25A28 SLC25A29 SLC25A30 SLC25A32 SLC25A34 SLC25A36 SLC25A37 SLC25A38 SLC25A40 SLC25A43 SLC25A44 SLC25A45 SLC25A46 SLC25A5 SLC25A5-AS1 SLC26A1 SLC26A11 SLC30A6 SLC31A1 SLC33A1 SLC33A2 SLC35A2 SLC35A4
SLC35A5 SLC35B2 SLC35D2 SLC38A2 SLC39A2 SLC3A2 SLC48A1 SLC4A7 SLC50A1 SLC52A2 SLC7A6OS SLTM SLU7 SLX4 SMARCD1 SMC1A SMC2 SMC3 SMC4 SMC5 SMC6 SMCR8 SMDT1 SMG5 SMG6
SMG7 SMG8 SMG9 SMIM12 SMPD4 SMUG1 SNAI1 SNAP47 SNAPC4 SNAPC5 SNCA SNCG SND1-IT1 SNED1 SNHG1 SNHG14 SNHG32 SNHG7 SNHG8 SNHG9 SNIP1 SNORA1 SNORA10 SNORA11 SNORA11B
SNORA12 SNORA13 SNORA14B SNORA15 SNORA16A SNORA16B SNORA17A SNORA17B SNORA18 SNORA19 SNORA20 SNORA21 SNORA22 SNORA23 SNORA24 SNORA25 SNORA26 SNORA27 SNORA28 SNORA29 SNORA2A SNORA2B SNORA2C SNORA30 SNORA31
SNORA32 SNORA33 SNORA36A SNORA36B SNORA36C SNORA37 SNORA38 SNORA3A SNORA3B SNORA4 SNORA40 SNORA41 SNORA44 SNORA46 SNORA47 SNORA48 SNORA49 SNORA50A SNORA50C SNORA51 SNORA52 SNORA53 SNORA54 SNORA55 SNORA56
SNORA57 SNORA58 SNORA59A SNORA59B SNORA5A SNORA5B SNORA5C SNORA6 SNORA60 SNORA61 SNORA62 SNORA63 SNORA64 SNORA65 SNORA66 SNORA67 SNORA68 SNORA69 SNORA70 SNORA70B SNORA70D SNORA70G SNORA71A SNORA71B SNORA71C
SNORA71D SNORA71E SNORA72 SNORA74A SNORA74B SNORA75 SNORA77 SNORA78 SNORA79 SNORA7A SNORA7B SNORA8 SNORA80A SNORA80E SNORA81 SNORA84 SNORA9 SNORD10 SNORD100 SNORD101 SNORD102 SNORD103A SNORD103B SNORD103C SNORD104
SNORD105 SNORD105B SNORD107 SNORD109B SNORD11 SNORD110 SNORD114-1 SNORD114-10 SNORD114-11 SNORD114-12 SNORD114-13 SNORD114-14 SNORD114-15 SNORD114-16 SNORD114-17 SNORD114-18 SNORD114-19 SNORD114-2 SNORD114-20 SNORD114-21 SNORD114-22 SNORD114-23 SNORD114-24 SNORD114-25 SNORD114-26
SNORD114-27 SNORD114-28 SNORD114-29 SNORD114-30 SNORD114-31 SNORD116-1 SNORD116-4 SNORD116-7 SNORD117 SNORD119 SNORD12 SNORD121B SNORD124 SNORD125 SNORD126 SNORD127 SNORD12B SNORD12C SNORD138 SNORD139 SNORD15A SNORD15B SNORD16 SNORD17 SNORD18A
SNORD18B SNORD18C SNORD19 SNORD19B SNORD1A SNORD1B SNORD1C SNORD2 SNORD20 SNORD21 SNORD22 SNORD23 SNORD24 SNORD25 SNORD26 SNORD27 SNORD28 SNORD29 SNORD30 SNORD31 SNORD32A SNORD33 SNORD34 SNORD35A SNORD35B
SNORD36A SNORD36B SNORD36C SNORD37 SNORD38A SNORD38B SNORD41 SNORD42A SNORD42B SNORD43 SNORD44 SNORD45B SNORD46 SNORD47 SNORD48 SNORD49A SNORD49B SNORD4A SNORD4B SNORD5 SNORD50A SNORD51 SNORD52 SNORD54 SNORD55
SNORD56 SNORD57 SNORD58A SNORD58B SNORD58C SNORD59A SNORD59B SNORD6 SNORD60 SNORD61 SNORD62A SNORD62B SNORD63 SNORD65 SNORD66 SNORD67 SNORD68 SNORD69 SNORD7 SNORD71 SNORD72 SNORD73A SNORD74 SNORD75 SNORD76
SNORD77 SNORD78 SNORD79 SNORD8 SNORD80 SNORD81 SNORD82 SNORD83A SNORD83B SNORD86 SNORD87 SNORD88A SNORD88B SNORD88C SNORD89 SNORD9 SNORD90 SNORD91A SNORD91B SNORD92 SNORD94 SNORD95 SNORD96A SNORD97 SNORD98
SNORD99 SNRNP200 SNRNP25 SNX16 SNX17 SNX33 SOCS3 SOX15 SOX17 SOX18 SOX4 SOX7 SP4 SPACA6 SPATA13 SPATA17 SPATA21 SPATA24 SPATA25 SPATA2L SPATS2L SPCS2 SPEF1 SPHAR SPHK1
SPHK2 SPMIP6 SPOUT1 SPR SPRED3 SPSB2 SPTAN1 SPTBN1 SPTBN2 SPTBN5 SQSTM1 SRPRA SRRM5 SRRT SRSF1 SRSF5 SRSF6 SRXN1 SRY SSH3 SSNA1 SSR2 ST7-AS1 ST7-AS2 ST8SIA4
STARD7 STIP1 STOML2 STRIP1 STRIP2 STX4 STYX SUFU SUMO1P3 SUMO4 SUPT16H SUPT20H SUPT5H SURF6 SYCE1L SYCP3 SYDE1 SYF2 SYNE3 SYNGR2 SYPL1 SYTL4 SYVN1 TAC4 TAF10
TAF1D TAF2 TAF7 TAF9B TAGLN TAOK2 TARDBP TAS2R4 TAS2R5 TBC1D25 TBC1D3 TBC1D3F TBCB TBL1X TCEAL8 TCEAL9 TCF20 TCF25 TEFM TENT4A TEP1 TERB1 TET3 TEX22 TFAM
TFE3 TFEC TFPI TFPT TGFBRAP1 THAP5 THAP7-AS1 THAP9 THBS1 THOC6 THOP1 TIAM2 TICAM1 TICAM2 TIGD2 TIGD3 TIGD5 TIMM10 TIMM13 TIMM8B TIMMDC1 TINAGL1 TINF2 TIPARP TIPARP-AS1
TKT TLR9 TM2D1 TM2D2 TM2D3 TM6SF1 TM6SF2 TM9SF1 TMA7 TMED10P1 TMED6 TMED9 TMEM115 TMEM120A TMEM131L TMEM132A TMEM141 TMEM147 TMEM14EP TMEM161B TMEM167A TMEM170A TMEM177 TMEM179B TMEM18
TMEM183A TMEM183BP TMEM184B TMEM184C TMEM185A TMEM185B TMEM186 TMEM198B TMEM203 TMEM208 TMEM214 TMEM216 TMEM218 TMEM223 TMEM234 TMEM35B TMEM44 TMEM81 TMEM86B TMEM88 TMOD4 TMSB10 TMUB2 TNFAIP2 TNFRSF10D
TNFRSF12A TNFRSF25 TNFRSF4 TNIP1 TNIP2 TOB2P1 TOE1 TOMM20 TOMM22 TOMM6 TONSL TOP2B TOP3A TOR1AIP1 TP53I11 TP53I13 TPM1 TPRX1 TPST1 TPST2 TPT1 TRA2B TRAF3IP2-AS1 TRAK1 TRAPPC14
TRAPPC2 TRAPPC2L TRAPPC5 TREX1 TRIAP1 TRIM28 TRIM47 TRIM5 TRIM56 TRIM65 TRIOBP TRMT1 TRMT10C TRMT112 TRPT1 TRPV1 TSC22D1 TSLIG1 TSPAN12 TSPAN14 TSPAN15 TSPAN18 TSPAN31 TSPAN4 TSPYL1
TSPYL2 TSPYL4 TSPYL5 TSR1 TSR3 TSSC4 TSSK2 TSSK3 TSSK4 TST TSTD1 TTC21A TTC21B TTC23L TTC33 TTC9C TTTY12 TTTY14 TTTY18 TUBA1A TUBA1B TUBB2A TUBB4B TUBGCP2 TUBGCP3
TUBGCP5 TUBGCP6 TUFM TULP3 TULP4 TUSC2 TUT1 TWF1 TWF2 TXNDC12 TYRO3P TYW3 U2AF2 UAP1L1 UBA2 UBA52 UBA6-DT UBB UBC UBE2A UBE2C UBE2S UBFD1 UBL4A UBOX5
UBXN1 UCHL5 UCK1 UCKL1 UCN UEVLD UFC1 UFL1 UFM1 UFSP1 UGCG UGDH ULK3 UNC119 UNC119B UNC45A UNC50 UPF3A UQCRFS1 URB2 UROD USF2 USP19 USP21 USP27X
USP5 USP9Y UTP14C UTP25 UTS2B UXT VAMP2 VAPA VAPB VASN VASP VAV2 VCPKMT VEGFB VIPR1 VMA12 VPS11 VPS18 VPS26C VPS35 VPS45 VRK2 VSIG2 VWF WBP1
WDR37 WDR45B WDR53 WDR83 WDR83OS WDR88 WDR89 WDR97 WDSUB1 WNK4 WRAP53 WRNIP1 WWC3 WWP1 WWTR1-AS1 XBP1 XPA XRCC6 XRRA1 YARS1 YIF1A YIPF1 YIPF2 YIPF3 YIPF4
YIPF5 YIPF6 YJEFN3 YOD1 YPEL3 YRDC YTHDC1 YTHDC2 YY1AP1 YY2 ZBED6 ZBTB1 ZBTB20-AS1 ZBTB24 ZBTB3 ZBTB37 ZC2HC1B ZC3H10 ZC3H12A ZC3H7A ZC3HAV1L ZFP28 ZFP36 ZFP36L2 ZGLP1
ZGPAT ZMAT2 ZMIZ1 ZMIZ2 ZMPSTE24 ZNF117 ZNF134 ZNF137P ZNF181 ZNF189 ZNF205-AS1 ZNF211 ZNF217 ZNF222 ZNF226 ZNF24 ZNF263 ZNF267 ZNF281 ZNF302 ZNF319 ZNF320 ZNF322 ZNF34 ZNF354B
ZNF358 ZNF383 ZNF385A ZNF397 ZNF469 ZNF490 ZNF500 ZNF510 ZNF513 ZNF528 ZNF542P ZNF550 ZNF552 ZNF557 ZNF567 ZNF570 ZNF579 ZNF581 ZNF587 ZNF593 ZNF598 ZNF606 ZNF609 ZNF639 ZNF646
ZNF653 ZNF654 ZNF668 ZNF674 ZNF682 ZNF691 ZNF699 ZNF7 ZNF721 ZNF740 ZNF768 ZNF772 ZNF777 ZNF785 ZNF791 ZNF865 ZNF875 ZNFX1 ZNHIT1 ZNHIT2 ZRANB1 ZRANB2 ZRSR2 ZSCAN2 ZSCAN25
ZWINT ZYX
